Organism: Homo sapiens
Source: MSigDB 2026.2.Hs, GO biological process

Members (22):
ABAT APP AVP AVPR1A DRD1 EDDM3A EDNRB KLK14 MAPK8IP2 MTNR1A NCOA1 OXT OXTR P2RY1 PI3 PPP1R9B SEMG1 SERPINA5 SLC6A4 TAC1 TACR1 TH

Set: GOBP_MATING_BEHAVIOR
mating behavior
Exact source: GO:0007617
